Gene set: Acrosomal membrane
Species: Homo sapiens
Database: Enrichr library Jensen COMPARTMENTS
Set type: proteins located in a subcellular compartment
Resource: http://compartments.jensenlab.org/

Genes (23):
- ACRBP (acrosin binding protein)
- ATP8B3 (ATPase phospholipid transporting 8B3)
- BSG (basigin (Ok blood group))
- CAV1 (caveolin 1)
- CAV2 (caveolin 2)
- CD46 (CD46 molecule)
- EQTN (equatorin)
- FAM170B (family with sequence similarity 170 member B)
- FLOT2 (flotillin 2)
- IZUMO1 (izumo sperm-oocyte fusion 1)
- PCSK4 (proprotein convertase subtilisin/kexin type 4)
- PLA1A (phospholipase A1 member A)
- RND2 (Rho family GTPase 2)
- SERPINA5 (serpin family A member 5)
- SPACA1 (sperm acrosome associated 1)
- SUN1 (Sad1 and UNC84 domain containing 1)
- TEKT3 (tektin 3)
- TEX101 (testis expressed 101)
- TMEM190 (transmembrane protein 190)
- TMEM225 (transmembrane protein 225)
- TRIP11 (thyroid hormone receptor interactor 11)
- ZP3 (zona pellucida glycoprotein 3)
- ZPBP (zona pellucida binding protein)
